GOMF_U6_SNRNA_BINDING
Mus musculus, MSigDB 2026.2.Mm, GO molecular function

U6 snRNA binding

Exact source: GO:0017070

Members (48):
- Ddx39b (DEAD box helicase 39b)
- Eif5a (eukaryotic translation initiation factor 5A)
- Gm22005 (predicted gene, 22005)
- Gm22106 (predicted gene, 22106)
- Gm22116 (predicted gene, 22116)
- Gm22122 (predicted gene, 22122)
- Gm22249 (predicted gene, 22249)
- Gm22479 (predicted gene, 22479)
- Gm22717 (predicted gene, 22717)
- Gm22720 (predicted gene, 22720)
- Gm22956 (predicted gene, 22956)
- Gm22985 (predicted gene, 22985)
- Gm23214 (predicted gene, 23214)
- Gm23429 (predicted gene, 23429)
- Gm23459 (predicted gene, 23459)
- Gm24141 (predicted gene, 24141)
- Gm24256 (predicted gene, 24256)
- Gm24265 (predicted gene, 24265)
- Gm24407 (predicted gene, 24407)
- Gm24459 (predicted gene, 24459)
- Gm24635 (predicted gene, 24635)
- Gm24695 (predicted gene, 24695)
- Gm25102 (predicted gene, 25102)
- Gm25104 (predicted gene, 25104)
- Gm25131 (predicted gene, 25131)
- Gm25135 (predicted gene, 25135)
- Gm25176 (predicted gene, 25176)
- Gm25177 (predicted gene, 25177)
- Gm25179 (predicted gene, 25179)
- Gm25270 (predicted gene, 25270)
- Gm25279 (predicted gene, 25279)
- Gm25284 (predicted gene, 25284)
- Gm25289 (predicted gene, 25289)
- Gm25806 (predicted gene, 25806)
- Gm25899 (predicted gene, 25899)
- Gm25995 (predicted gene, 25995)
- Gm26254 (predicted gene, 26254)
- Gm26425 (predicted gene, 26425)
- Gm26478 (predicted gene, 26478)
- Larp7 (La ribonucleoprotein 7, transcriptional regulator)
- Lsm3 (LSM3 homolog, U6 small nuclear RNA and mRNA degradation associated)
- Lsm4 (LSM4 homolog, U6 small nuclear RNA and mRNA degradation associated)
- Mettl16 (methyltransferase 16, N6-methyladenosine)
- Prpf4 (pre-mRNA processing factor 4)
- Prpf8 (pre-mRNA processing factor 8)
- Rbm22 (RNA binding motif protein 22)
- Sart3 (squamous cell carcinoma antigen recognized by T cells 3)
- Tut1 (terminal uridylyl transferase 1, U6 snRNA-specific)
